thoracic dorsal root ganglion Peripherin neuron, peripheral nervous system
Homo sapiens, Human Reference Atlas ASCT+B tables

Located in: Thoracic dorsal root ganglion
Organ: peripheral nervous system
References: Chang (2018) http://dx.doi.org/10.1007/s12264-017-0132-3; http://dx.doi.org/10.1007/s12264-017-0132-3,; Haberberger (2019) https://doi.org/10.3389/fncel.2019.00271; https://doi.org/10.3389/fncel.2019.002711

Protein markers (1):
PRPH
